Organism: Mus musculus
Source: miEAA, miRPathDB GO Biological process mature

microRNAs (1):
- mmu-miR-133b-3p

microRNA set: negative regulation of viral entry into host cell
